Organism: Homo sapiens
Source: Orphanet rare diseases and associated genes

Associated genes (1):
- SAMD9L (sterile alpha motif domain containing 9 like): disease-causing germline mutation(s), PMID:35310830

Disease: Spinocerebellar ataxia type 49
Identifier: ORPHA:631106
Parent terms: is a Autosomal dominant cerebellar ataxia type I
